# Spastic syndrome

Organism: Homo sapiens
Source: DisGeNET, all sources
Class: Disease or Syndrome

Score below 0.1, mostly text-mined (7):
- HTT (huntingtin)
- AR (androgen receptor)
- COL17A1 (collagen type XVII alpha 1 chain)
- ATXN1 (ataxin 1)
- YAP1 (Yes1 associated transcriptional regulator)
- ADRM1 (ADRM1 26S proteasome ubiquitin receptor)
- SYT10 (synaptotagmin 10)

UMLS: C0270814
